# Abnormal Vitelline Vasculature Morphology (MP:0003229)

Organism: Mus musculus
Source: Enrichr library KOMP2 Mouse Phenotypes 2022
Set type: genes associated with a phenotype
Resource: https://www.mousephenotype.org/

Genes (22):
Alg10, Ankmy2, Asb2, Eng, Flnc, Glmn, Got2, Gxylt1, Ipo9, Mdh2, Mtap, Nkapd1, Nog, Phgdh, Pigq, Rad9a, Rb1cc1, Romo1, Slc30a9, Tbx20, Uggt1, Vcan
